# Nsd3 (nuclear receptor binding SET domain protein 3)

Organism: Mus musculus
Source: TransmiR v3, ChIP-seq

Level 1: binding at a predicted promoter (103):
mmu-mir-101c, mmu-mir-103-1, mmu-mir-12181, mmu-mir-12185, mmu-mir-12187, mmu-mir-12188, mmu-mir-12191, mmu-mir-12192, mmu-mir-12193, mmu-mir-12197, mmu-mir-12201, mmu-mir-12202, mmu-mir-12206, mmu-mir-138-2, mmu-mir-146b, mmu-mir-15a, mmu-mir-16-1, mmu-mir-17, mmu-mir-187, mmu-mir-1893, mmu-mir-18a, mmu-mir-1905, mmu-mir-1931, mmu-mir-1933, mmu-mir-1934,
mmu-mir-1941, mmu-mir-1942, mmu-mir-1945, mmu-mir-1946b, mmu-mir-1955, mmu-mir-1970b, mmu-mir-1970c, mmu-mir-19a, mmu-mir-19b-1, mmu-mir-20a, mmu-mir-219a-1, mmu-mir-219b, mmu-mir-21a, mmu-mir-23a, mmu-mir-23b, mmu-mir-24-1, mmu-mir-24-2, mmu-mir-26b, mmu-mir-27a, mmu-mir-27b, mmu-mir-3074-2, mmu-mir-3083b, mmu-mir-3088, mmu-mir-3473c, mmu-mir-3971,
mmu-mir-497b, mmu-mir-5101, mmu-mir-5104b, mmu-mir-5119, mmu-mir-5125, mmu-mir-5135, mmu-mir-5136, mmu-mir-5615-1, mmu-mir-5620, mmu-mir-5627, mmu-mir-592, mmu-mir-6236, mmu-mir-6367, mmu-mir-6376, mmu-mir-6546, mmu-mir-6769b, mmu-mir-688, mmu-mir-6899, mmu-mir-6901, mmu-mir-6935, mmu-mir-695, mmu-mir-6956, mmu-mir-6957, mmu-mir-6961, mmu-mir-6995,
mmu-mir-701, mmu-mir-7011, mmu-mir-7012, mmu-mir-7047, mmu-mir-7055, mmu-mir-7059, mmu-mir-706, mmu-mir-7085, mmu-mir-7088, mmu-mir-713, mmu-mir-718, mmu-mir-7212, mmu-mir-7227, mmu-mir-7233, mmu-mir-762, mmu-mir-7658, mmu-mir-7666, mmu-mir-7671, mmu-mir-7673, mmu-mir-7b, mmu-mir-8096, mmu-mir-8105, mmu-mir-8109, mmu-mir-8111, mmu-mir-874,
mmu-mir-9-3, mmu-mir-92a-1, mmu-mir-9718

Level 2: binding at a promoter supported by high-throughput data (273):
mmu-let-7a-1 mmu-let-7d mmu-let-7f-1 mmu-let-7g mmu-let-7i mmu-mir-103-2 mmu-mir-106b mmu-mir-1190 mmu-mir-128-1 mmu-mir-1291 mmu-mir-1306 mmu-mir-148a mmu-mir-149 mmu-mir-153 mmu-mir-15b mmu-mir-16-2 mmu-mir-1839 mmu-mir-1843a mmu-mir-1843b mmu-mir-185 mmu-mir-186 mmu-mir-1892 mmu-mir-1896 mmu-mir-1902 mmu-mir-1929
mmu-mir-1930 mmu-mir-1936 mmu-mir-1947 mmu-mir-1948 mmu-mir-1949 mmu-mir-1950 mmu-mir-1951 mmu-mir-1960 mmu-mir-1962 mmu-mir-1967 mmu-mir-1b mmu-mir-207 mmu-mir-210 mmu-mir-219c mmu-mir-223 mmu-mir-25 mmu-mir-29b-2 mmu-mir-29c mmu-mir-301a mmu-mir-3058 mmu-mir-3061 mmu-mir-3062 mmu-mir-3064 mmu-mir-3066 mmu-mir-3068
mmu-mir-3077 mmu-mir-3082 mmu-mir-3084-1 mmu-mir-3084-2 mmu-mir-3087 mmu-mir-3092 mmu-mir-3094 mmu-mir-3098 mmu-mir-30c-1 mmu-mir-30d mmu-mir-30e mmu-mir-3101 mmu-mir-3103 mmu-mir-3112 mmu-mir-320 mmu-mir-322 mmu-mir-33 mmu-mir-331 mmu-mir-339 mmu-mir-340 mmu-mir-343 mmu-mir-345 mmu-mir-3473d mmu-mir-3473e mmu-mir-3473g
mmu-mir-351 mmu-mir-3535 mmu-mir-3569 mmu-mir-3572 mmu-mir-3618 mmu-mir-3620 mmu-mir-378a mmu-mir-423 mmu-mir-449a mmu-mir-449b mmu-mir-449c mmu-mir-450a-1 mmu-mir-450a-2 mmu-mir-450b mmu-mir-491 mmu-mir-503 mmu-mir-5046 mmu-mir-5100 mmu-mir-5106 mmu-mir-5116 mmu-mir-5122 mmu-mir-5123 mmu-mir-5128 mmu-mir-5131 mmu-mir-5132
mmu-mir-5133 mmu-mir-5134 mmu-mir-542 mmu-mir-5616 mmu-mir-5619 mmu-mir-5621 mmu-mir-5622 mmu-mir-5623 mmu-mir-5624 mmu-mir-6345 mmu-mir-6359 mmu-mir-6371 mmu-mir-6374 mmu-mir-6399 mmu-mir-6403 mmu-mir-6407 mmu-mir-6418 mmu-mir-6539 mmu-mir-671 mmu-mir-687 mmu-mir-6897 mmu-mir-6898 mmu-mir-6900 mmu-mir-6902 mmu-mir-6903
mmu-mir-6904 mmu-mir-6905 mmu-mir-6907 mmu-mir-6908 mmu-mir-6911 mmu-mir-6912 mmu-mir-6913 mmu-mir-6914 mmu-mir-6915 mmu-mir-6916 mmu-mir-6918 mmu-mir-692-1 mmu-mir-6920 mmu-mir-6921 mmu-mir-6922 mmu-mir-6925 mmu-mir-693 mmu-mir-6930 mmu-mir-6931 mmu-mir-6933 mmu-mir-6936 mmu-mir-6942 mmu-mir-6946 mmu-mir-6947 mmu-mir-6949
mmu-mir-6951 mmu-mir-6952 mmu-mir-6954 mmu-mir-6955 mmu-mir-6958 mmu-mir-6959 mmu-mir-6960 mmu-mir-6962 mmu-mir-6964 mmu-mir-6965 mmu-mir-6966 mmu-mir-6967-1 mmu-mir-6967-2 mmu-mir-697 mmu-mir-6970 mmu-mir-6971 mmu-mir-6975 mmu-mir-6977 mmu-mir-6979 mmu-mir-6984 mmu-mir-6986 mmu-mir-6987 mmu-mir-6988 mmu-mir-6990 mmu-mir-6992
mmu-mir-6993 mmu-mir-6994 mmu-mir-6997 mmu-mir-6998 mmu-mir-6999 mmu-mir-7002 mmu-mir-7003 mmu-mir-7009 mmu-mir-7013 mmu-mir-7015 mmu-mir-7016 mmu-mir-7017 mmu-mir-7019 mmu-mir-7021 mmu-mir-7022 mmu-mir-7024 mmu-mir-7026 mmu-mir-7027 mmu-mir-7028 mmu-mir-7029 mmu-mir-7030 mmu-mir-7031 mmu-mir-7033 mmu-mir-7034 mmu-mir-7036a
mmu-mir-7036b mmu-mir-7037 mmu-mir-7038 mmu-mir-7039 mmu-mir-704 mmu-mir-7042 mmu-mir-7049 mmu-mir-7053 mmu-mir-7054 mmu-mir-7057 mmu-mir-7061 mmu-mir-7064 mmu-mir-7065 mmu-mir-7068 mmu-mir-7069 mmu-mir-707 mmu-mir-7073 mmu-mir-7074 mmu-mir-7075 mmu-mir-7077 mmu-mir-7078 mmu-mir-7081 mmu-mir-7082 mmu-mir-7083 mmu-mir-7084
mmu-mir-7089 mmu-mir-709 mmu-mir-7090 mmu-mir-7092 mmu-mir-7115 mmu-mir-7119 mmu-mir-719 mmu-mir-721 mmu-mir-7219 mmu-mir-7235 mmu-mir-7237 mmu-mir-744 mmu-mir-761 mmu-mir-7646 mmu-mir-7647 mmu-mir-7648 mmu-mir-7650 mmu-mir-7651 mmu-mir-7652 mmu-mir-7655 mmu-mir-7661 mmu-mir-7663 mmu-mir-7664 mmu-mir-7665 mmu-mir-7667
mmu-mir-7669 mmu-mir-7670 mmu-mir-7672 mmu-mir-7674 mmu-mir-7675 mmu-mir-7676-1 mmu-mir-7676-2 mmu-mir-7679 mmu-mir-7a-1 mmu-mir-8090 mmu-mir-8092 mmu-mir-8093 mmu-mir-8094 mmu-mir-8101 mmu-mir-8103 mmu-mir-8104 mmu-mir-8106 mmu-mir-8107 mmu-mir-8108 mmu-mir-8118 mmu-mir-877 mmu-mir-93 mmu-mir-9769
